# congenital myasthenic syndrome 4B

Organism: Rattus norvegicus
Source: Alliance of Genome Resources disease annotations
Evidence codes: IEA electronic annotation

A congenital myasthenic syndrome characterized by autosomal recessive inheritance of postsynaptic neuromuscular junction defects, early-onset progressive muscle weakness, and kinetic abnormalities of the AChR channel that has material basis in homozygous or compound heterozygous mutation in the CHRNE gene on chromosome 17p13.

Associated genes (1):
- Chrne (cholinergic receptor nicotinic epsilon subunit): implicated via orthology, IEA based on CHRNE (Hsa)

Identifier: DOID:0110677
Synonyms: CMS4B; congenital myasthenic syndrome 4B, fast-channel
Parent terms: is a autosomal recessive disease; is a Congenital Myasthenic Syndrome, Fast-Channel; is a congenital myasthenic syndrome 4
